# NONHSAG026425

Organism: Homo sapiens
Source: miEAA, NPInter mature

microRNAs (15):
hsa-miR-374a-3p, hsa-miR-374b-3p, hsa-miR-23a-3p, hsa-miR-182-3p, hsa-miR-200b-5p, hsa-miR-377-3p, hsa-miR-4262, hsa-miR-23b-3p, hsa-miR-410-3p, hsa-miR-429, hsa-miR-130a-3p, hsa-miR-23c, hsa-miR-382-5p, hsa-miR-200c-3p, hsa-miR-181b-3p
